Escherichia phage D108: curated Gene Ontology annotations
Source: UniProt-GOA
Evidence codes: ISS sequence or structural similarity

ATP hydrolysis activity (molecular function, GO:0016887)
- B (ATP-dependent target DNA activator B): enables, ISS
